Drug targets in DrugBank (Homo sapiens), drug, status and target genes

Phenylalanylmethylchloride (experimental): CTRB1
Trans-O-Hydroxy-Alpha-Methyl Cinnamate (experimental): CTRB1
alpha-Methyl-2-hydroxy-4-diethylaminocinnamic acid (experimental): CTRB1
2-Aminoethanimidic Acid (experimental): CTSB
2-Pyridinethiol (experimental): CTSB
3-Amino-4-Oxybenzyl-2-Butanone (experimental): CTSB
3-Methylphenylalanine (experimental): CTSB
BENZYL N-({(2S,3S)-3-[(PROPYLAMINO)CARBONYL]OXIRAN-2-YL}CARBONYL)-L-ISOLEUCYL-L-PROLINATE (experimental): CTSB
CA-074 methyl ester (experimental): CTSB
Diphenylacetic acid (experimental): CTSB
N-(3-Propylcarbamoyloxirane-2-Carbonyl)-Isoleucyl-Proline (experimental): CTSB
N-({(2S,3S)-3-[(BENZYLAMINO)CARBONYL]OXIRAN-2-YL}CARBONYL)-L-ISOLEUCYL-L-PROLINE (experimental): CTSB
N-{[(2S,3S)-3-(ETHOXYCARBONYL)OXIRAN-2-YL]CARBONYL}-L-ISOLEUCINE (experimental): CTSB
N-{[(2S,3S)-3-(ETHOXYCARBONYL)OXIRAN-2-YL]CARBONYL}-L-ISOLEUCYL-L-ALANINE (experimental): CTSB
N-{[(2S,3S)-3-(ETHOXYCARBONYL)OXIRAN-2-YL]CARBONYL}-L-ISOLEUCYL-L-ISOLEUCINE (experimental): CTSB
N-{[(2S,3S)-3-(Ethoxycarbonyl)-2-oxiranyl]carbonyl}-L-threonyl-L-isoleucine (experimental): CTSB
1h-Benoximidazole-2-Carboxylic Acid (experimental): CTSD
2-Morpholinoethylamine (experimental): CTSD
5-Amino-6-cyclohexyl-4-hydroxy-2-isobutyl-hexanoic acid (experimental): CTSD
CYCLOHEXYLMETHYL-2,3-DIHYDROXY-5-METHYL-HEXYLAMIDE (experimental): CTSD
4-Morpholin-4-Yl-Piperidine-1-Carboxylic Acid [1-(3-Benzenesulfonyl-1-Propyl-Allylcarbamoyl)-2-Phenylethyl]-Amide (experimental): CTSF
Benzoyl-tyrosine-alanine-fluoro-methyl ketone (experimental): CTSF
Benzyl N-[(2S)-5-(diaminomethylamino)-1-[[(2S)-4-fluoro-3-oxobutan-2-yl]amino]-1-oxopentan-2-yl]carbamate (experimental): CTSF
HOMOPHENYLALANINYLMETHANE (experimental): CTSF
WRR-112 (experimental): CTSF
WRR-99 (experimental): CTSF
[1-(1-Benzyl-3-Hydroxy-2-Oxo-Propylcarbamoyl)-2-Phenyl-Ethyl]-Carbamic Acid Benzyl Ester (experimental): CTSF
[1-(1-Methyl-4,5-Dioxo-Pent-2-Enylcarbamoyl)-2-Phenyl-Ethyl]-Carbamic Acid Benzyl Ester (experimental): CTSF
2-[3-({Methyl[1-(2-Naphthoyl)Piperidin-4-Yl]Amino}Carbonyl)-2-Naphthyl]-1-(1-Naphthyl)-2-Oxoethylphosphonic Acid (experimental): CTSG, CMA1
Bis-Napthyl Beta-Ketophosphonic Acid (experimental): CTSG
CARBOBENZYLOXY-(L)-LEUCINYL-(L)LEUCINYL METHOXYMETHYLKETONE (experimental): CTSH
N-[1-Hydroxycarboxyethyl-Carbonyl]Leucylamino-2-Methyl-Butane (experimental): CTSH, CTSB
N1-(1-Dimethylcarbamoyl-2-Phenyl-Ethyl)-2-Oxo-N4-(2-Pyridin-2-Yl-Ethyl)-Succinamide (experimental): CTSH
(1R,2R)-N-(2-Aminoethyl)-2-{[(4-methoxyphenyl)sulfonyl]methyl}cyclohexanecarboxamide (experimental): CTSK
(2R)-2-(3-Biphenylyl)-N-{(2R)-2-hydroxy-3-[(2-pyridinylsulfonyl)amino]propyl}-4-methylpentanamide (experimental): CTSK
(2R)-3-Methyl-1-phenyl-2-butanyl [(2S)-1-oxo-2-hexanyl]carbamate (experimental): CTSK
1-{7-cyclohexyl-6-[4-(4-methylpiperazin-1-yl)benzyl]-7H-pyrrolo[2,3-d]pyrimidin-2-yl}methanamine (experimental): CTSK
3-amino-5-phenylpentane (experimental): CTSK, CTSV
6-(cyclohexylamino)-9-[2-(4-methylpiperazin-1-yl)-ethyl]-9H-purine-2-carbonitrile (experimental): CTSK
9-CYCLOPENTYL-6-[2-(3-IMIDAZOL-1-YL-PROPOXY)-PHENYLAMINO]-9H-PURINE-2-CARBONITRILE (experimental): CTSK
